Set: ion antiporter activity (GO:0099516)
Species: Caenorhabditis elegans
Database: WormEnrichr library GO Molecular Function GeneRIF Predicted zscore
Set type: genes predicted for the term from their co-expression with genes already linked to it

Genes (200):
ckr-2, tax-6, cutl-15, syd-1, nrx-1, hif-1, rig-6, unc-1, tpa-1, H11E01.3, feh-1, hda-4, exc-5, unc-43, C35C5.10, marc-5, jip-1, egl-10, lron-3, ZC581.9, egl-8, K05F1.6, F54G2.1, fmil-1, frm-3,
nep-21, dgk-1, qui-1, egl-15, lin-2, gfrl-1, seb-3, ptl-1, T28D6.4, fdgt-1, olrn-1, unc-64, tom-1, W05B5.1, aat-5, rskn-2, xbx-5, mrp-1, dep-1, sem-4, trk-1, fut-8, DH11.5, pde-6, lim-9,
egl-19, kin-1, kin-2, atgp-1, pdfr-1, exc-7, pat-12, unc-58, unc-13, prmn-1, B0198.3, rgs-6, F28E10.1, lgc-39, dmsr-1, acy-3, aex-3, pde-4, ncx-2, ampd-1, jph-1, lge-1, mca-2, lec-3, nkb-3,
tmem-24, unc-80, T28D6.5, sipa-1, inx-1, sbt-1, ncr-1, unc-9, zfh-2, nep-2, rpy-1, unc-104, hlh-30, cutl-26, nkb-1, shl-1, rbf-1, saeg-1, dlk-1, unc-2, cdk-14, clip-1, tmc-1, F54E4.3, kcnl-1,
nhr-45, egl-2, zyx-1, dyc-1, srr-4, lev-10, cpna-5, abts-3, wdr-62, mbl-1, nhr-1, rhgf-1, ccch-1, unc-36, gei-1, sad-1, nhr-3, nep-11, F14B8.5, nlp-14, F43B10.1, acy-1, ifo-1, cka-2, unc-10,
nhr-14, soc-2, lin-18, F21D12.3, T13H5.1, dgk-5, ccb-1, unc-49, ilcr-1, lin-14, T12A7.2, T19D12.6, dyn-1, kcc-2, spv-1, unc-18, gbb-1, ceh-18, kin-29, ncs-2, cest-26, plc-1, bar-1, ptp-1, Y9C2UA.1,
deb-1, ida-1, dop-5, unc-53, klp-4, avr-15, dpf-1, H10E21.5, tbc-7, T23F2.2, exp-2, madd-4, pde-1, bam-2, cdka-1, pitp-1, mpz-1, F32B5.7, nlg-1, rig-3, unc-14, plx-2, bug-1, mec-1, egl-44,
F10E7.9, unc-7, gbb-2, unc-41, mig-39, ZK265.7, mfsd-6, Y34B4A.4, npr-28, F42C5.9, C26D10.6, C14A4.12, dnbp-1, sol-1, gpcp-1, unc-82, jnk-1, nhl-1, mgl-2, unc-103, eps-8, gar-2, camt-1, C34F6.10, unc-79
